Relations of Homo sapiens EBF2 in curated interaction databases, through Pathway Commons

EBF2 interacts with ALDH1A1 (BioGRID) [PMID 33961781]; ALDH3A1 (BioGRID) [PMID 33961781]; ALOX12B (BioGRID) [PMID 33961781]; ANXA1 (BioGRID) [PMID 33961781]; ARG1 (BioGRID) [PMID 33961781]; AZGP1 (BioGRID) [PMID 33961781]; BPIFA1 (BioGRID) [PMID 33961781]; BPIFB1 (BioGRID) [PMID 33961781]; BPIFB2 (BioGRID) [PMID 33961781]; CASP14 (BioGRID) [PMID 33961781]; CHP2 (BioGRID) [PMID 33961781]; CPA4 (BioGRID) [PMID 33961781]; CRNN (BioGRID) [PMID 33961781]; DLL1 (BioGRID) [PMID 33961781]; DMBT1 (BioGRID) [PMID 33961781]; EBF3 (IntAct/BioGRID) [PMID 32296183, 33961781]; EVPL (BioGRID) [PMID 33961781]; HAL (BioGRID) [PMID 33961781]; HP (BioGRID) [PMID 33961781]; IGHM (BioGRID) [PMID 33961781]; IGLC2 (BioGRID) [PMID 33961781]; IGLL5 (BioGRID) [PMID 33961781]; JCHAIN (BioGRID) [PMID 33961781]; LCN2 (BioGRID) [PMID 33961781]; LCP1 (BioGRID) [PMID 33961781].
EBF2 interacts with LILRA5 (BioGRID) [PMID 33961781]; LTF (BioGRID) [PMID 33961781]; LYZ (BioGRID) [PMID 33961781]; MUC5B (BioGRID) [PMID 33961781]; NES (IntAct/BioGRID) [PMID 30021884]; ORM1 (BioGRID) [PMID 33961781]; PADI6 (BioGRID) [PMID 33961781]; PIGR (BioGRID) [PMID 33961781]; POF1B (BioGRID) [PMID 33961781]; PPIA (BioGRID) [PMID 33961781]; PPIB (BioGRID) [PMID 33961781]; PPL (BioGRID) [PMID 33961781]; PPP2R5A (BioGRID) [PMID 33961781]; PPP2R5B (BioGRID) [PMID 33961781]; PRR4 (BioGRID) [PMID 33961781]; PSMD10 (BioGRID) [PMID 33961781]; RNPS1 (BioGRID) [PMID 33961781]; S100A4 (BioGRID) [PMID 33961781]; SERPINA1 (BioGRID) [PMID 33961781]; SERPINA3 (BioGRID) [PMID 33961781]; SERPINB1 (BioGRID) [PMID 33961781]; SERPINB3 (BioGRID) [PMID 33961781]; SERPINB4 (BioGRID) [PMID 33961781]; SERPINB5 (BioGRID) [PMID 33961781]; SPRR3 (BioGRID) [PMID 33961781].
EBF2 interacts with TCN1 (BioGRID) [PMID 33961781]; TGM1 (BioGRID) [PMID 33961781]; THBS1 (BioGRID) [PMID 33961781]; TRAF1 (IntAct/BioGRID) [PMID 32296183]; TRAF2 (IntAct/BioGRID) [PMID 32296183]; TUBB1 (BioGRID) [PMID 33961781]; ZG16B (BioGRID) [PMID 33961781]; ZNF423 (BioGRID) [PMID 9151733].